Gene list: pik3cd
Species: Homo sapiens
Database: Harmonizome dataset GeneRIF Biological Term Annotations
Description: phosphatidylinositol-4,5-bisphosphate 3-kinase, catalytic subunit delta. Phosphoinositide 3-kinases (PI3Ks) phosphorylate inositol lipids and are involved in the immune response. The protein encoded by this gene is a class I PI3K found primarily in leukocytes. Like other class I PI3Ks (p110-alpha p110-beta, and p110-gamma), the encoded protein binds p85 adapter proteins and GTP-bound RAS. However, unlike the other class I PI3Ks, this protein phosphorylates itself, not p85 protein.[provided by RefSeq, Jul 2010] (NCBI Entrez Gene Database, 5293)
Set type: biological term
Association: gene-biological term associations from literature-supported statements describing functions of genes
Measurement: association by literature curation

Genes (6):
- BCL2 (BCL2 apoptosis regulator)
- KRAS (KRas proto-oncogene, GTPase)
- MIR125B1 (microRNA 125b-1)
- MIR125B2 (microRNA 125b-2)
- MIR30B (microRNA 30b)
- PIK3CD (phosphatidylinositol-4,5-bisphosphate 3-kinase catalytic subunit delta)
